# positive regulation of hematopoietic progenitor cell differentiation

Organism: Homo sapiens
Source: miEAA, miRPathDB GO Biological process mature

microRNAs (1):
- hsa-miR-548at-5p
